Organism: Homo sapiens
Source: Harmonizome dataset WikiPathways Pathways 2024
Set type: pathway
Association: protein-pathway associations from curated pathways
Measurement: association by literature curation

Genes (91):
SERPINE1 E2F7 ULK1 TP53AIP1 MTOR PTEN SAT1 BAX PMAIP1 BTG2 RPTOR MLST8 PRKAG1 SLC2A1 POLH MGMT MSH2 GPX1 CDC25C SFN TNF IRF9 DDB2 TNFRSF10B ADGRB1
THBS1 PML APAF1 FANCC BBC3 DEPTOR XRCC5 LIF SIVA1 PRKAG3 DRAM1 ALDH4A1 NANOG NOTCH1 RRM2B SCO2 SESN2 ERCC5 PIDD1 PCNA ULK2 ULBP2 PRKAB1 TIGAR ICAM1
GLS2 CCNE1 CCL2 PRKAB2 DDIT4 TP53INP1 MLH1 ISG15 TRAF4 CX3CL1 GADD45A FASLG SLC7A11 CDC25A POLK PRKAA2 CPT1C XPC SESN1 TSC2 ACAD11 IRF5 ULBP1 FAS ZMAT3
PERP NCF2 FUCA1 PRKAA1 ADORA2B CCNG1 CDKN1A AURKA SMR3B PRKAG2 CDK2 AKT1S1 TP53I3 RPRM SERPINB5 TNFRSF10D

Set: p53 transcriptional gene network
Link: https://www.wikipathways.org/pathways/WP4963.html
